Transcription factor: ATF6B (activating transcription factor 6 beta)
Species: Homo sapiens
Database: ChEA3 tissue library, pancreas
Content: genes co-expressed with the factor in samples of this tissue

Co-expressed genes (300):
EHMT2 ADAM15 MYO19 SKIC2 PRRC2A GTF2H4 DHX16 C15orf62 PLCB3 CCHCR1 TAP2 ARAP3 RNF31 FAM111A NUP62 SAMD10 PABPC1L MAPK12 RARG SOX13 HDAC7 DTX2 MPRIP ZNF341 TAP1
ACSF2 PAQR4 UCKL1 PLCD3 MTA1 TRIM26 MORC2 ZBTB12 TONSL LRRC14 TTC31 MOGS LGALS3BP POLM NRM LIMK1 MYO18A INPPL1 MEAK7 SLC29A2 AKT1 DDX11 PTK6 ARHGAP23 SLC2A4RG
SPATA20 RUSC1 ALDH16A1 ANO1 CCDC9B DDX39B TEDC1 EML3 GRK2 TRMT2A ARFRP1 TMEM139 SART1 CARD11 MT-ND4 SLC45A3 MTG2 RHBDF2 MVD IQGAP3 NFATC2IP FBXL6 TCF19 TMC6 PPIL2
TAPBP SSH3 TRIP10 NUMA1 ZDHHC8 RP4-583P15.15 ACSS2 CNOT3 MT-CO1 STK25 FLYWCH1 ITGA3 RFNG NAPRT RPS6KA4 NDUFV1 SIPA1 UNC93B1 ZNF512B ALDH3B1 PCED1A JRK TRIOBP ACER3 C6orf141
PCGF2 IFI27 NR1H3 GYS1 DNASE1L1 PLPP2 VARS2 AP2A1 SMPD4 STING1 LBHD1 VARS1 CORO1B HFE XRCC3 RP11-22B23.1 LAMA5 ARHGEF2 MYO1C ATXN2L NECAB3 AGER OSBPL3 BAG6 AMDHD2
ARHGAP27 OGFR ADAM8 LIG1 LY6E IVD P2RY2 LMF2 SIM2 UNC13D CAPN1 GDPD5 NPEPL1 TSPO PRKD2 MUS81 DBF4B YJEFN3 NDOR1 XYLT2 CEP131 DHX58 ZNF335 MYEOV PPM1F
TRABD ATP13A1 HELZ2 ITPK1 PRR12 SLC52A3 TRMT1 RP11-281P11.1 CLK2 LGALS9B HDAC10 NCAPH2 TRIM11 TTC7A CLCF1 FAAP100 LRRC45 ABCC10 IKBKE RAPGEF3 CPNE1 CARD10 ENTREP3 PPP5C DENND3
TTLL12 CARS2 TNS4 LY6G5B UPK3BP1 MOV10 PLEK2 C1QTNF6 DHX34 RTEL1 TSNARE1 ITPR3 SIRT7 OR8R1P PLEKHG5 ZNF707 SCAMP4 LIME1 LRFN4 MED15 KDM2A ADGRE5 SLC16A5 ZGPAT SLC35H1
DGLUCY HCG4B AKAP1 PARP3 KMT2B TMUB2 DUS1L INF2 KAT2A STYK1 ZMIZ2 ACBD4 PML ANKS6 SLC44A2 TMEM143 PPT2 GSDMD TMEM256-PLSCR3 TRAF4 PABPN1 MRM1 RNF207 USP21 POLD1
ACTMAP RP11-989E6.13 FRS3 CTDSP1 TAFAZZIN TNRC18 PLEKHA7 FBF1 EHBP1L1 LPCAT4 SLC12A9 MLKL SEPTIN9 TRIM65 RP11-274B21.4 PACS2 TPD52L2 TBC1D10B PACSIN3 SHFL MSH5 PLXNB2 MED24 DENND4B AHNAK2
TBL3 TRIM47 AC013268.3 LASP1 PNKP DTX2P1 SLC4A11 SYMPK GTPBP3 TRMT61A SMARCC2 TEAD3 CYBC1 BOK SHARPIN TBCD CAPG HGS CDK2AP2 DELE1 IFITM1 TEPSIN IRF9 HLA-K CALHM2
AC112229.1 BRAT1 MEN1 SLC26A6 KIF7 PRPF6 CLCN2 CAPN10 RHBDF1 VIPR1 CLCN7 CTD-2318O12.1 TJAP1 RBMS2 IGHMBP2 ZBTB45P1 UNKL CACNB3 CDH24 C1orf159 NRBP2 HCG9P5 NEK8 ANAPC2 GPR153
